Gene list: Anosmia
Species: Homo sapiens
Database: Harmonizome dataset DisGeNET Gene-Phenotype Associations
Description: An inability to perceive odors. This is a general term describing inability to smell arising in any part of the process of smelling from absorption of odorants into the nasal mucous overlying the olfactory epithelium, diffusion to the cilia, binding to olfactory receptor sites, generation of action potentials in olfactory neurons, and perception of a smell. (Human Phenotype Ontology, HP_0000458)
Link: https://www.disgenet.org/browser/0/1/0/C0003126
Set type: phenotype
Association: gene-phenotype associations curated from genetic association studies
Measurement: genetic association by data aggregation from genome-wide association and other genetic association studies

Genes (40):
- ADCY3 (adenylate cyclase 3)
- ANK1 (ankyrin 1)
- ANOS1 (anosmin 1)
- ARNT2 (aryl hydrocarbon receptor nuclear translocator 2)
- ARSL (arylsulfatase L)
- ATP13A2 (ATPase cation transporting 13A2)
- CCDC141 (coiled-coil domain containing 141)
- CHD7 (chromodomain helicase DNA binding protein 7)
- DCC (DCC netrin 1 receptor)
- DNAI1 (dynein axonemal intermediate chain 1)
- DUSP6 (dual specificity phosphatase 6)
- FEZF1 (FEZ family zinc finger 1)
- FGF17 (fibroblast growth factor 17)
- FGF8 (fibroblast growth factor 8)
- FGFR1 (fibroblast growth factor receptor 1)
- FLRT3 (fibronectin leucine rich transmembrane protein 3)
- GNRH1 (gonadotropin releasing hormone 1)
- HESX1 (HESX homeobox 1)
- HS6ST1 (heparan sulfate 6-O-sulfotransferase 1)
- IL17RD (interleukin 17 receptor D)
- KISS1R (KISS1 receptor)
- LPAR1 (lysophosphatidic acid receptor 1)
- MFN2 (mitofusin 2)
- NSMF (NMDA receptor synaptonuclear signaling and neuronal migration factor)
- OTX2 (orthodenticle homeobox 2)
- PEX7 (peroxisomal biogenesis factor 7)
- PHYH (phytanoyl-CoA 2-hydroxylase)
- POLR2F (RNA polymerase II, I and III subunit F)
- PROK2 (prokineticin 2)
- PROKR2 (prokineticin receptor 2)
- SCN9A (sodium voltage-gated channel alpha subunit 9)
- SEMA3A (semaphorin 3A)
- SEMA3E (semaphorin 3E)
- SMCHD1 (structural maintenance of chromosomes flexible hinge domain containing 1)
- SOX10 (SRY-box transcription factor 10)
- SOX2 (SRY-box transcription factor 2)
- SOX3 (SRY-box transcription factor 3)
- SPRY4 (sprouty RTK signaling antagonist 4)
- TACR3 (tachykinin receptor 3)
- WDR11 (WD repeat domain 11)
